mitochondrial inner membrane peptidase complex
Aspergillus nidulans FGSC A4, Gene Ontology annotations

Protease complex of the mitochondrial inner membrane, consisting of at least two subunits, involved in processing of both nuclear- and mitochondrially-encoded proteins targeted to the intermembrane space.

Identifier: GO:0042720
Synonyms: mitochondrion inner membrane peptidase complex
Parent terms: is a inner mitochondrial membrane protein complex; is a serine-type endopeptidase complex
Aspect: cellular component
Evidence codes: IBA biological aspect of ancestor; IEA electronic annotation

Genes annotated directly (2):
- ANIA_03149 (putative mitochondrial inner membrane protease subunit Imp2): part of, IBA; IEA
- ANIA_06841 (putative mitochondrial inner membrane protease subunit 1): part of, IBA; IEA
